# X-linked spinocerebellar ataxia 1

Organism: Homo sapiens
Source: Alliance of Genome Resources disease annotations
Evidence codes: IAGP association of genotype and phenotype

An X-linked cerebellar ataxia characterized by hypotonia at birth, delayed motor development, gait ataxia, difficulty standing, dysarthria, and slow eye movements that has material basis in hemizygous mutation in the ATP2B3 gene on chromosome Xq28.

Associated genes (1):
- ATP2B3 (ATPase plasma membrane Ca2+ transporting 3): implicated, IAGP

Identifier: DOID:0111829
Synonyms: ATP2B3-RELATED DISORDER; Olivopontocerebellar Atrophy, X-Linked; OPCAX; OPCA, X-Linked; SCAX1; X-linked progressive cerebellar ataxia
Parent terms: is a X-linked recessive disease; is a X-linked cerebellar ataxia; is a olivopontocerebellar atrophy; is a Spinocerebellar Ataxias
